TIGD7 (tigger transposable element derived 7)
Homo sapiens, ChEA3 tissue library, skin

Content: genes co-expressed with the factor in samples of this tissue

Co-expressed genes (300):
RP1-28C20.1 CTC-398G3.1 KHDC1P1 SNRPCP5 MTCO1P11 SMIM10L1 ZNF839P1 TPST1 ZNF641 RPS12P5 CAPN11 PGAM1P6 PYY2 NARS1P2 PSMD10P1 RP11-390F4.2 OR52B5P RP11-108B14.1 RBISP2 RP1-95L4.2 AC009237.16 FOXE3 FBXO10 RP11-277I20.3 RP3-339A18.3
AF131215.1 NPM1P9 NSMAF CTC-352P4.1 SUGT1P2 CTD-2613O8.1 EIF5AP3 RINT1 IFIT1P1 RPSAP13 CCR10 RP11-333E13.2 FRG2KP ATP6V0E1P1 AC011290.5 CGGBP1 RP11-474L11.3 BTF3P15 RP11-449H3.3 EIF3KP2 GEMIN8P2 STK3 LMO7DN ZNF717 RPS23P5
CHST7 RP11-170N16.1 AKIRIN2P1 TBC1D3G BANF1P1 RSL24D1P1 OPN1MW EEF1A1P3 GPANK1 CRELD2 VEZF1 RPS27P26 TBC1D3H CTD-2503O16.1 SRD5A1P1 GS1-531I17.3 SSX3 E2F2 MLH3 ATAD5 ANKRD26 MAPK6P2 LTV1 CYCSP19 ZFP69
MCFD2P1 RP13-210D15.9 ZNF180 AC026271.5 CTC-360J11.4 AC010150.1 RP11-128A6.3 RPL21P41 ZMYM6 RP4-791K14.2 CPT2 RP11-432M8.19 UBE2Q2P1 RP3-365I19.2 DCAF10 CALML4 KRT18P36 MTCO2P19 RSPH6A RP3-425C14.6 TRNT1 TMOD2 BNIP3P40 RPS3AP44 TOMM22P5
RP3-375P9.2 BRCA1 RP11-391J13.1 WRAP73 URAHP HTATSF1P2 CENPU RNASEH1 RASGRP4 TFG ZNF962P HAUS6 B4GALT3 SIRT4 DUSP12 AFG1L NRG4 PCBP2P1 CFAP20 TVP23BP1 RP11-275F13.3 RPL23AP39 AC092570.1 AGKP1 ZNF569
NDUFS5P3 CEP97 RPSAP59 MED27 PRR5-ARHGAP8 THUMPD3 RPL23AP32 RPL39P40 CYB5R5 TRIM45 CA5BP1 RNGTT AC007040.11 VN1R81P CHAF1A NDUFB10P1 RP11-613F7.1 IP6K2 PABPC1P1 RIOK1 CTB-134H23.2 FICD CSTF1 RPS11P5 LSM3P4
PSMD7P1 UQCRHP3 CTD-2583A14.11 FRMD8P1 TXLNG PAFAH1B3 CLPS ASIC3 RP11-70F11.2 MTFR1 TLE4 RP11-397A15.4 STRAP POM121L7P CDH2 HSPH1 RP11-228G3.1 AGBL2 YEATS4 RMI2 IQCB1 GAPDHP59 RPSAP45 CCDC200 WNK4
PPIAL4E MLYCD UBE3AP2 DDX1 ZFTA MSANTD3-TMEFF1 ZNF7 MPP4 PELO AC013429.5 RNF214 INIP CEP295 RP11-397G5.2 FRA10AC1 RP11-34P1.4 C4BPA ZNF257 CASP9 RWDD4P1 RPL5P4 HMGB1P14 MDH1B NFKBID GSTM4
BTF3P11 HTR3B C12orf43 AC092569.2 RP1-73A14.1 ZNF648 PSMC6 RP3-481F12.1 AKR1B1P4 CLEC20A XAGE5 RP11-587P21.1 OR5BT1P ARHGEF19 WWC2 RP11-46A10.8 RP11-300D11.3 RP11-384B12.2 RP11-221H10.1 SNRPB2 ASS1P1 ZNF567 CCNE2 CTD-2033A16.2 SNRPGP8
POLR3DP1 F2RL2 CCDC18 RP11-157L3.10 HIGD1AP13 PSG3 RP11-12A20.13 RPS20P20 RP11-686D22.7 MBD4 KRT18P57 RP11-158D2.1 ZNF669 RP11-447G11.1 RP11-745A24.1 RBM20 GTPBP4 OR6R2P RP11-526K21.2 TIRAP PRR13P5 TMA16P1 RPS14P4 KIF28P DUS2
NUTF2P7 RP4-545C24.5 RP11-468O2.1 CH17-219N22.1 USP14 DEF8 ZNF561 C1orf94 PI4KAP1 SCO1 TEX46 GOT2P2 ZNF439 BRD7 RP11-204M4.2 PDIA5 FRG1BP LRRC63 DONSON USP13 TTK FBXO43 NOL11 MPHOSPH10 FDPSP8
RPL36AP33 MICC TFF2 RP3-452M16.1 KRT18P32 YY2 DCAF13 SMC4P1 TRIM13 PEAR1 C2orf15 CTC-505O3.1 POLE3 CTSW AP000275.65 RP11-91A18.1 OSTC RP11-681L4.2 SMURF2P1 RP11-578F21.1 RP13-685P2.8 LCMT1 AMZ2P1 RP11-438N5.4 PHIP
